Gene set: hsa-miR-4438
Species: Homo sapiens
Database: Harmonizome dataset TargetScan Predicted Nonconserved microRNA Targets
Link: http://www.targetscan.org/cgi-bin/targetscan/vert_70/targetscan.cgi?mirg=hsa-miR-4438
Set type: microRNA
Association: target gene-microRNA associations predicted using nonconserved miRNA seed sequences
Measurement: association by computational motif search

Genes (625):
HECTD2, LINC03042, SDAD1, TFPI, LRP2BP, AVIL, ZNF770, KAT2B, CREBZF, FAP, DMRT1, GDPD1, DISC1, RIBC1, THUMPD2, GNG5, NFATC1, C11orf97, NSUN2, VWDE, SERINC3, VCL, GOLGA7, DNM3, PTPRZ1,
ITIH2, FOXRED2, MRRF, KRT6A, THAP1, GYG2, IGBP1, SH3BP5, KCNJ15, RAB28, TOMM7, CLEC6A, DUT, G3BP1, CDC20B, DOK3, GDI2, FAM220A, PDS5A, ZCCHC10, TBXA2R, TMPRSS11E, PABPC5, ANGPT2, MACF1,
PLTP, SULT4A1, ZNF320, CD84, SRD5A1, PNMA8A, NDFIP1, RNF111, FGFR2, ZNF518A, KAT8, SMIM21, CEP15, FGF19, PLIN3, CELF3, PALM2AKAP2, CHM, PPP3R2, ANAPC13, GOLGA6L10, NUFIP1, RCBTB2, HHIPL1, KIF15,
IPMK, CFAP300, RBM48, TPD52L3, QTRT2, VWA5A, ZNF382, TRIM27, NRG4, FAM120C, GINS4, PINLYP, DKK2, FUT9, DDX5, TRMT10B, PSMB11, CD109, NDUFAF5, TUSC3, NR0B2, GASK1B, FIGNL1, IFI44L, NUP54,
CYP19A1, XDH, SKP1, MSL3, C17orf100, PLEC, BRAP, C11orf68, DRC1, EIF2S2, AGPAT4, SETD6, PTPN20, CDK6, GOLGA6L9, TNFRSF19, SLC71A1, B4GALT7, PSMB3, RETREG1, KRT31, COG2, EFNB2, POLH, SAV1,
ARIH2, AKAP11, TNFAIP6, RASSF5, SUGP2, RAB2A, LIN28A, EZH1, HSPBAP1, ANGEL2, ABCC1, H2BC18, SLC10A4, PRIM2, ISG20L2, MRPL33, ZNF816-ZNF321P, DOK4, CFL1, ATP7A, CLEC4A, PCDH11Y, PTGR2, COL10A1, SOD1,
MAP7, SELENOK, HDAC6, C6orf47, CDKN2B, GRAMD1C, ADAR, RASGRP1, CCDC186, C1QTNF7, PRR3, C2orf68, TRIM33, DIRC1, PCDH11X, C1RL, PANK2, DOCK5, MED8, ZNF860, PBRM1, KIFBP, EIF3J, REEP1, TONSL,
NSG1, TMSB15A, CCP110, SLC19A3, IFT54, MPHOSPH8, MFSD1, PCMTD1, CDCP1, GPR83, IPO5, VCPIP1, LIMS1, SLC60A2, GAREM2, GARNL3, LYRM1, ALDH18A1, SCCPDH, SACK1D, TMCO5A, TASOR, ARIH2OS, SCML4, PRAMEF19,
ZBED4, GMEB1, LOC391003, CHKA, CCDC91, RPL14, RUNDC1, FBXL4, CDCA7, RPL10, DLX4, TMEM9, ANO9, UBXN1, SOX12, P4HA1, NT5DC3, COL26A1, SYBU, PELI2, TIMCC, EMC8, WDR31, SLC7A10, PIK3AP1,
ZC3H11A, ARPIN, ZRANB2, ATP11B, HYOU1, TMEM41B, SLC44A5, USP53, DAZ1, PTRH2, ZNF678, PPP1R14C, KBTBD4, MIEF2, POGK, SYPL1, FNIP1, PSMB2, GFI1B, TFAM, PRMT2, DAZ2, IGF2R, DAZ3, WDR3,
DAZ4, KIF3B, ETNPPL, TSPYL6, DCAF4, CTSB, ACSS2, UTP18, SAP30BP, PAAF1, PPP2R5C, MRE11, EPHA3, DIPK2B, SRGAP2, PTPRE, SIMC1, CPT1A, PPP2CA, SOCS5, EXD2, ACBD5, KITLG, SMYD4, JPT2,
CBLN4, SPRR2F, BNC1, LDB3, CDC14A, CHTOP, DTNA, CLIC6, ANKRD28, PRAF2, SLC36A1, NR1H2, POT1, SPCS3, GNG12, SPRR2B, PSORS1C2, CYB5B, XPO7, SAMD11, ANKRD6, SETDB1, NAAA, DFFA, RNF112,
RASAL2, ZFYVE21, TNFSF11, ATP1B4, CCR8, CEP57, PKN2, MRPL22, RFX1, SLC20A1, HNMT, TES, ATP13A3, PAICS, COBLL1, ZDHHC20, SEC61A1, DDA1, WARS1, VWA8, GPR173, ZNF532, ATL3, CCDC116, TRPM3,
CNIH1, AEBP2, DHRSX, OR9Q1, SCFD2, ZBTB44, IQCJ, FLOT1, ATXN3, STIMATE, UTP15, ARFGEF1, RAB11A, FFAR4, ADAMTS6, PUS7L, HOMER1, SH2D4B, DCDC1, EXTL2, ZBTB8B, IPCEF1, DDX46, AQP4, ZNF431,
NDUFS1, TICRR, SLIT3, NMNAT2, NLN, SLC38A3, ITGA9, MCFD2, EXPH5, SPG21, CCSAP, USP3, JMJD6, ARL14EP, RBL2, DNAJC27, XXYLT1, STX16, CNR1, AFF4, ORC3, URB1, HSPA9, PIWIL3, RTL10,
SLC12A6, HMGN3, ASAP1, C6, ADAT1, SPTLC3, BEND4, CCSER2, AMN1, ZNF549, YIPF6, APH1B, GSTM2, TOX4, CWC27, SORBS1, LPL, TEX19, UPF3A, PPP6R3, CTTNBP2NL, NTRK2, MST1, ZCCHC3, SLC66A1LP,
ZNF70, CD55, SNX18, KIAA0753, CAPZA2, TXNDC17, UMOD, LRP6, PCDHB13, EIF1AX, MPZL3, ERMN, CLEC3A, FAM169A, PTP4A3, MKX, BAIAP2, GINM1, ZWILCH, KCTD12, DPT, EMC2, HILPDA, GDA, TSR1,
SFTPB, TAF10, CDX1, LAMTOR5, KBTBD11, MAOA, GPR65, BTBD9, PLA2G12A, APBB3, LIPG, SLC33A1, TACSTD2, MTCH2, HOPX, SPRYD4, ADCY1, LSM14A, TSPAN12, ESCO2, FAM124B, SEMA4D, MRPS6, ACP1, APC2,
RALGPS2, MARCHF3, IMPA1, LTB4R, CXCL5, MZT1, TRIM10, KRT2, SUN3, MCOLN3, ATXN7L1, NR2C1, RUFY3, LYPLA2, DTWD1, WDR76, KSR2, MORN3, CNOT6L, MARCHF7, ZFYVE1, ACADSB, FBXW7, RIMS1, ZCCHC2,
CALD1, HEPHL1, LIX1, COL6A3, LRBA, YLPM1, ZNF761, EXOC6, UGT3A1, UTRN, PSMA5, SPOCD1, ZNF518B, RYK, RAD50, RWDD2A, ZNF611, KRT77, CEP135, MAT1A, BBX, FANCD2, MCUR1, SLC25A15, MIS12,
TM4SF1, PASD1, DUSP4, ARL4D, STARD4, SEC61G, DEPP1, CETN1, ACTG1, NPAP1, AAGAB, NFRKB, PDE8A, ACAD8, FBXO48, LCK, SETD9, IDNK, CCDC117, TXNDC12, NPEPPS, KRT35, C17orf75, NCAPG, INPP5K,
PADI2, WNT8B, ZC3H7A, CAPN5, H2AZ2, CYREN, CHN1, ANO7, PTPN3, MND1, ST20-MTHFS, PAG1, ST8SIA1, GALR1, SLC28A1, BOK, OPN3, STX7, CRTC1, ASPHD2, PLLP, IRF4, COPS8, SLC16A1, FPGS,
SERPINI2, ASB10, MTMR6, STRIP1, TTC39B, E2F5, RFXAP, MAPRE2, COL7A1, KIAA2013, SRSF3, PAXBP1, KLF1, C1orf115, EFHB, SLC39A8, MTHFS, SLAMF7, DNAJB14, PLEKHF2, ARSI, ASPRV1, LRPAP1, TCF20, WDPCP,
TMEM71, FAM162A, GPLD1, JAK3, TSN, GCNT2, PRKAA2, KIF21A, DCAF4L2, NUP43, CNNM4, ZC3HAV1, ARL6IP5, GCLM, ARX, RCOR1, CIAO2A, SLC35B2, EMP2, CWC15, ENGASE, RBCK1, HES5, NFX1, DSG4,
RBM27, LHX6, XBP1, CENPM, SENP1, CRYBG1, NDUFB5, ZNF519, HDIP1, PCID2, STAM, CCNY, VSTM2A, IBSP, TENT2, DNAJC12, MXI1, ZNF483, SEMA3G, MCL1, COLQ, TMEM9B, EEF2KMT, AP3M2, NUP62
